microRNA set: GGCUGCU
Species: Homo sapiens
Database: miEAA, miRBase Seed family mature

microRNAs (1):
- hsa-miR-6762-3p
